Organism: Homo sapiens
Source: Harmonizome dataset GO Molecular Function Annotations 2025
Set type: molecular function
Association: gene-molecular function associations from curated gene annotations
Measurement: association by literature curation

Genes (23):
ATXN1, DAZAP1, DIS3L2, FMR1, HNRNPC, HNRNPH1, IFIT5, KHDRBS1, MCRS1, PABPC1, PABPC1L, PABPC1L2A, PABPC3, PABPC4, PABPC4L, PABPC5, PATL1, PNPT1, RBM11, RBMS1, RBMS2, RBMS3, SSB

Gene set: poly(U) RNA binding
Interacting selectively and non-covalently with a sequence of uracil residues in an RNA molecule. (Gene Ontology, GO_0008266)
Link: http://amigo.geneontology.org/amigo/term/GO:0008266
